Organism: Mus musculus
Source: Enrichr library TRANSFAC and JASPAR PWMs
Set type: genes with a predicted binding motif of a transcription factor near the promoter
Resource: http://jaspar.genereg.net/html/DOWNLOAD/

Genes (461):
Septin10, Septin12, 1600014C10Rik, 1700011L22Rik, 4930578I06Rik, 4933402N03Rik, AB056442, Abcb11, Abhd16b, Acmsd, Acp5, Acrv1, Adamts12, Adgrg5, Adra2a, Aff3, Afp, AI314180, Akr1c14, Aldh3a2, Aldh3b1, Alpi, Angpt1, Ankfn1, Ankrd17,
Ap2s1, Apobec3, Arfip1, Arhgap21, Arhgef17, Arhgef3, Arhgef4, Arid3b, Art2a, Art2b, Atg4c, Atxn1l, AW146154, Awat2, Aym1, Baat, Bag4, BC017643, BC022687, Bcat2, Bcl3, Blk, Bmp1, Bptf, Ca1,
Cabp7, Cacna1d, Cacng3, Calcrl, Cbx4, Ccdc8, Ccn6, Ccrl2, Cd46, Cda, Cdc42ep3, Cdkn2b, Cdr2l, Cers4, Ces2c, Chchd1, Chd5, Chrm4, Chst1, Ciart, Cilp, Cisd3, Clec5a, Clpb, Clstn1,
Clstn2, Cmip, Cnga3, Cntln, Cntnap2, Col18a1, Col20a1, Col2a1, Col6a2, Col6a5, Commd7, Comp, Cox8a, Crct1, Crebrf, Crisp4, Crlf1, Cryba1, Csad, Csnk1g2, Csrp2, Csrp3, Ctnnbl1, Cubn, Cuedc2,
Cyb5b, Cyb5r3, Ahrr, Cyp2a4, Cyp2a5, Cyp2d26, Cyp3a16, Cyp3a41a, Cyp3a41b, Cyp3a44, Cyp4a14, Cyp8b1, Cyth4, Dcaf6, Dcn, Ddx39a, Defb34, Denr, Dgka, Dio1, Dmrta2, Dnah6, Dnajb8, Dnal4, Dnase1,
Dock2, Gpt, Drc4, Dtl, Echs1, Efcab5, Efl1, Egfbp2, Ehbp1l1, Elac1, Eln, Emilin1, Endog, Eny2, Epb41l1, Erc1, Ercc1, Ercc3, Erich4, Espl1, Esrp2, Esyt1, Exosc10, Exosc9, Fads2,
Faim2, Fam135b, Fam216a, Fam3d, Fam89b, Fastkd2, Fbxw20, Fgf5, Fis1, Fkbp11, Fmn1, Foxe1, Fxyd2, Rufy3, Fzd4, G6pc1, Gal3st3, Rgs16, Gemin7, Gm2897, Gm3696, Gm5127, Gm614, Gnai2, Gne,
Gphn, Gpn3, Gpr149, Gria1, Gsdme, Gstk1, Gtpbp10, H2ab1, H2bc13, H3c10, Hamp, Hbb-bh1, Hmgn3, Hmx3, Hoxb3, Hs6st2, Hsbp1, Hspa13, Htr1b, Hyal1, Ifi27, Ifitm5, Ifne, Igfl3, Igsf9b,
Ikbkg, Il36rn, Il4ra, Intu, Iqcf4, Irx3, Itgb8, Itih2, Jup, Kbtbd12, Kbtbd6, Kcnj11, Kcnj16, Kcnt2, Kcnv1, Kctd21, Kdm5a, Kif11, Kifc2, Klk1b11, Klk1b26, Klkb1, Krtap14, Krtap15-1, Krtap17-1,
Lamc1, Lamc2, Lcn3, Dld, Ldlrad2, Lgi3, Lif, Lingo1, Lpar2, Lrp1b, Ltf, Lyn, Lyrm2, Lyset, Lyve1, Maf1, Mafk, Mageb6b1, Mall, Malt1, Man1c1, Mark2, Mcoln1, Mdfi, Mdh1b,
Me2, Mindy3, Minpp1, Mmrn2, Mpc2, Mrpl20, Mrtfb, Mrto4, Ms4a1, Ms4a19, Muc1, Myl10, Mylk, Nmi, N4bp3, Nars1, Ncoa1, Ndufb4, Neurod1, Nfia, Nle1, Nod1, Nol4, Nr1d2, Nr1h3,
Nr2f2, Nr5a2, Ntng2, Ntsr1, Nudcd1, Odad1, Odf2l, OLFR64, Or10d5, Or13a18, Or13a24, Or13f5, Or13g1, Or4a2, Or4b1, Or52d1, Or5ac21, Or5an10, Or5an11, Or5an1b, Or5d18, Or5w16, Or8g51, Or8k30, Orai2,
Osbpl5, Otc, Oxr1, Pcdhac1, Pcsk7, Pdc, Phf6, Pi16, Pip5k1b, Pitpnm1, Plac9, Plat, Plcd4, Plec, Plrg1, Plxdc2, Pm20d1, Pno1, Pogz, Polr2d, Pou5f2, Ppp1r17, Ppp1r26, Prl2b1, Prodh2,
Proser2, Prr29, Psg22, Pskh1, Ptpn22, Ptprg, Ptprr, Pxdn, Rab18, Rab3ip, Rab4b, Rab9b, Rabgap1, Rae1, Ranbp3, Rasd1, Rasgrf1, Rbp1, Rcbtb2, Rd3, Rdh11, Reg2, Reg3a, Reg3d, Rhbdd2,
Rnf103, Rnft2, Rpl10a, Rps26, Rps6ka4, Rpusd1, Rrbp1, Rspo1, Sack1a, Scd2, Scn2b, Scn5a, Scube2, Sec61g, Selenoi, Serpina7, Serpinb3a, Serpinb3b, Serpinb3c, Sertm1, Sf3b2, Sfxn2, Sh3tc2, Shank2, Shfl,
Sirt1, Slc10a1, Slc12a6, Slc13a2, Slc23a1, Slc26a4, Slc27a5, Slc36a4, Slc66a2, Slc7a7, Slc9a8, Slitrk2, Smarca5, Smco1, Smcr8, Smim11, Sms, Sntn, Snw1, Snx12, Sohlh1, Spring1, Spsb2, Ssr4, Sstr1,
Ssxb13, St8sia4, Stard8, Stip1, Stk38l, Stk4, Styxl1, Svop, Syap1, Tab3, Tas1r3, Tas2r125, Tbl1x, Tcf20, Tcstv3, Terb2, Thap12, Thsd1, Timd2, Tm4sf5, Tmc3, Tmem175, Tmem183a, Tmem185b, Tmem229b,
Tmem45a, Tmem63c, Tnfaip8l2, Tnfsf10, Tnni3k, Tomm34, Top2b, Treml1, Trim12c, Trim42, Tstd3, Ttpa, Ttr, Txndc5, Uba1y, Uba7, Ublcp1, Usp37, Vegfa, Vps26b, Vsig2, Wdr20rt, Wfdc17, Wnk2, Xkrx,
Xrcc5, Zbtb38, Zbtb42, Zfp101, Zfp174, Zfp185, Zfp326, Zfp36l1, Zfp36l3, Zfp423, Zhx3

Gene set: HNF4A (mouse)
